Organism: Homo sapiens
Source: Harmonizome dataset HMDB Metabolites of Enzymes
Set type: metabolite
Association: protein-metabolite associations by manual literature curation
Measurement: association by literature curation

Genes (9):
GABRA1, GABRA5, GABRA2, GABRA4, GABRB3, GABRA6, GABRA3, GABRB1, GABRB2

Set: Ethchlorvynol
Link: http://www.hmdb.ca/metabolites/HMDB14335
